Organism: Homo sapiens
Source: ChEA3 tissue library, colon
Content: genes co-expressed with the factor in samples of this tissue

Co-expressed genes (300):
ALDH3A1 RCC1 HMGB1 MZT1 PCNA CDC45 BMP4 ECT2 RAN SMIM45 TSR1 CBX3 CDK2 DMRTA2 SAPCD2 DNASE1L2 FANCI PAX9 NEK2 SPATA12 MAD2L1 RPS2 MANEAL ENOPH1 AC016772.4
PAQR4 TBX3 SET TEDC2 PTMA EEF1E1P1 IQANK1 TRMT6 HJURP WDR77 PA2G4 CDC25C NCAPG2 NCAPD3 CENPU MCM6 CDK1 GAPDH RP11-129B9.2 SHMT2 NUP37 TMPO MRPS27 PAK6 CCT2
CEBPZ CKAP2 CCNF RRP1 CCNA2 PLEKHG4 HMGN1 H2AZ1 NARS2 CCNB1 DONSON NOP14 INTS7 KNSTRN UNC119B BMI1 IQGAP3 CCT4 HACD3 MCM3 PRC1 CCDC78 DHFR CENPH MND1
CENPQ RACGAP1 ATAD2 CENPA TFDP1 RAD54L EXO1 AP1S1 NPM1 TKT CTB-60B18.10 MRPS2 DNAJC9 EVX1 KIF11 LONP1 CHEK1 MCM2 PAICS EIF2S3 CATSPERZ CCDC51 HSPD1 CBX2 NUP160
ENTR1 GRPEL2 LGALS7 BUB1B PKM GLS2 PRMT5 KIF23 ARHGAP11A NOB1 CCT6A NUDT21 MRPL3 EIF2S2 TRIP13 CEP72 EEF1A2 HSF2BP ALKBH2 FAM86JP NUSAP1 RRM2 RRM1 DNAJA3 AURKA
RITA1 AASDHPPT IMPDH2 ANP32A CH507-9B2.5 CCNB2 SKA3 PSMG1 SENP3 EIF4A1 SLBP E2F8 CDCA2 OBI1 CLPSL2 HEATR1 SLCO4A1 PGAM5 TRAP1 TTK PSPH RPL7L1 RRP1B CEP55 HSPA8
USP10 VRK1 NUCLEOLIN PIERCE1 FEN1 POLD2 PBK IPO4 KDM1A RIPPLY1 RFC3 FANCG CDC7 THAP10 PELP1 KIF2C CAD ACTL6A PRIM1 NCAPG SSB MRTO4 HAUS5 CDC25A TRPV5
POP7 NIFK RFC4 ACBD6 NSUN2 WDR5 INTS13 HMMR UBE2T RCC2 SUPT16H CBX8 GART MSH2 PIGW TOMM34 CCT3 SF3A3 DDX21 MCM7 NAA50 BUB1 CENPN BUB3 SERBP1
GEMIN4 ASIC1 SUV39H2 PPAT ABCE1 DLGAP5 EFTUD2 GINS1 ORC1 IPO7 CTC-281F24.5 WDR36 CDC20 LDHB SF3B3 ERH C1orf53 FAM86C1P NUF2 UHRF1 PINX1 TSN CCT7 SNRPE DENR
NUP107 G3BP1 UTP14A DEK NOP2 DHX15 MCM10 SART3 PTPRU JPT2 GCSHP5 HNRNPU TROAP EIF3B CENPF DBIL5P FOXQ1 CBFB ODAM SYT8 NUP58 ASF1B CUL4A SEH1L EIF1AX
RP11-1223D19.5 PFAS MRGBP RP11-5P18.10 ALPP CDC6 BCAN CHAF1A HROB NOC3L SPAG5 ANAPC7 NOL10 PSAT1P1 MAK16 CDCA8 ZMYND19 ZNF670 MIS18A NMU PUS7 MCM4 CDK4 TRUB1 MTA2
DSCC1 AEN PRPF4 WDHD1 SLC4A2 MCIDAS ILF2 IRX5 EPRS1 NAP1L4 PHGDH RPSA NR2C2AP RFWD3 DEPDC1B ZWILCH DBF4 CDKN3 YARS1 THOP1 TTLL13 THOC3 LRR1 HSPA9 PPIA

Transcription factor: ASCL5 (achaete-scute family bHLH transcription factor 5)
